abnormal trunk musculature morphology
Xenopus tropicalis, Xenbase phenotype annotations

Any unspecified morphological anomaly of the trunk musculature, such as, for example, abnormal shape or colour.

Identifier: XPO:0102497
Synonyms: abnormal morphology of trunk musculature

Genes whose perturbation gives this phenotype (1):
- hpse2 (heparanase 2 (inactive)): morpholino injection PMID:24691552
